# otolith formation (GO:0032475)

Organism: Danio rerio
Source: FishEnrichr library GO Biological Process GeneRIF Predicted zscore
Set type: genes predicted for the term from their co-expression with genes already linked to it

Genes (83):
vox rbm24a pdgfrb pdlim5a erbb2 ccnd1 upk3b grhl3 pax2a pcsk5a sox19a lft1 ar aldh1a3 fscn2b grhl1 tp63 twist3 mmp14a ptgdsb.1 cfl1l has2 gfi1aa fgf3 pip5k1aa
atp2b1a wnt5b id1 mttp dlx3b fgf10b myo6b col12a1b cldnb myo5b six1b akap12b otomp atoh1a slc17a8 ism1 tbxta hmgcs1 kremen1 ntn5 osr1 tfap2c cavin1b col1a1b col12a1a
foxa3 jupa cd2ap tbx16 apela kcng4b runx2b gpc4 fgf10a smo lum aqp3a krt8 cav1 kitlga asb11 net1 jag1b sfrp1a erbb3a tdgf1 vgll4l gsc amotl2a piezo1
s100s creb3l2 pappa2 wnt11 pkd2 ano1a dkc1 slc16a1b
